GO0001786 phosphatidylserine binding
Homo sapiens, miEAA, miRWalk GO mature

microRNAs (38):
hsa-let-7a-5p, hsa-let-7b-5p, hsa-let-7d-5p, hsa-miR-1-3p, hsa-miR-122-5p, hsa-miR-1229-3p, hsa-miR-124-3p, hsa-miR-130b-3p, hsa-miR-132-3p, hsa-miR-148a-3p, hsa-miR-148b-3p, hsa-miR-155-5p, hsa-miR-17-5p, hsa-miR-181d-5p, hsa-miR-185-5p, hsa-miR-18a-5p, hsa-miR-199b-5p, hsa-miR-19a-3p, hsa-miR-19b-3p, hsa-miR-20a-5p, hsa-miR-21-5p, hsa-miR-223-3p, hsa-miR-30a-3p, hsa-miR-30a-5p, hsa-miR-324-5p,
hsa-miR-335-5p, hsa-miR-34a-5p, hsa-miR-375-3p, hsa-miR-378a-3p, hsa-miR-423-5p, hsa-miR-500a-5p, hsa-miR-532-5p, hsa-miR-615-3p, hsa-miR-877-3p, hsa-miR-92a-3p, hsa-miR-93-5p, hsa-miR-96-5p, hsa-miR-98-5p
